# glycine dehydrogenase (decarboxylating) activity

Organism: Danio rerio
Source: Gene Ontology annotations
Aspect: molecular function
Evidence codes: IEA electronic annotation

Catalysis of the reaction: N(6)-[(R)-lipoyl]-L-lysyl-[glycine-cleavage complex H protein] + glycine + H+ = N(6)-[(R)-S(8)-aminomethyldihydrolipoyl]-L-lysyl-[glycine-cleavage complex H protein] + CO2.

Genes annotated directly (1):
- gldc (glycine decarboxylase): enables, IEA

Identifier: GO:0004375
Parent terms: is a oxidoreductase activity, acting on the CH-NH2 group of donors, disulfide as acceptor
